Organism: Mus musculus
Source: TFLink, small-scale evidence

Targets (4):
- Serpinh1 (serine (or cysteine) peptidase inhibitor, clade H, member 1): inferred by curator [TRRUST]; PMID 12235161, 29087512
- Pttg1 (pituitary tumor-transforming gene 1): inferred by curator [TRRUST]; PMID 29087512, 20116377
- Asah1 (N-acylsphingosine amidohydrolase 1): inferred by curator [TRRUST]; PMID 29087512, 16500425
- Cdkn1a (cyclin dependent kinase inhibitor 1A): inferred by curator [TRRUST]; PMID 29087512, 15064720

Transcription factor: Klf6 (Kruppel-like transcription factor 6)
